Gene set: macular
Species: Homo sapiens
Database: Harmonizome dataset GeneRIF Biological Term Annotations
Set type: biological term
Association: gene-biological term associations from literature-supported statements describing functions of genes
Measurement: association by literature curation

Genes (199):
ABCA1, ABCA4, ABCG1, ACE, ACO1, ADIPOR1, AGL, AHR, AIPL1, ANGPT2, ANO5, AOC3, APOE, APP, ARMS2, ARNT, ATP6AP2, ATXN7, BCO1, BCO2, BEST1, BMP4, C2, C3, C5,
CACNA1A, CACNG3, CCL2, CCL24, CCN2, CCR2, CCR3, CD36, CDH3, CEP290, CETP, CFAP418, CFB, CFD, CFH, CFHR1, CFHR3, CFHR5, CFI, CFP, CHST6, CKB, CNGB3, COL10A1, COL1A2,
COL8A1, CRB1, CRP, CRX, CST3, CX3CR1, CXCL1, CYP46A1, DEL10Q26, DUP22Q11.2, EDN1, EFEMP1, EGFLAM, ELN, ELOVL4, EPAS1, ERCC2, ERCC6, F3, FADS1, FAM53B, FBLN5, FHL1, FKBPL, FLT1,
FRK, FSCN2, GAS6, GLB1, GRM6, GSS, GSTM1, GSTP1, GSTT1, GSTZ1, GUCA1A, GUCY2D, HBA1, HFE, HIF1A, HLA-B, HMCN1, HMOX1, HMOX2, HP, HTRA1, ICAM1, IGF1R, IL17A, IL27RA,
IL33, IL6, IMPG1, IREB2, IRF5, ITGA9, KCNV2, KDR, KLF5, LCA5, LIPC, LOXL1, LRP6, MAPK1, MAPK3, MBP, MCDR3, MDM2, MERTK, MFGE8, MFSD8, MMP2, MMP3, MMP7, MMP9,
MTOR, NFE2L2, NLRP3, NMNAT1, NOS2, NOS3, NOTCH4, NQO1, OCA2, OGG1, OPA1, OSBP2, PADI2, PARK7, PAX2, PGF, PKM, PLEKHA1, PON1, PPARGC1A, PRKAA1, PROK1, PROM1, PRPH2, PSMD1,
RAD51, RAD51B, RBP3, RDH12, RDH5, RHO, ROM1, RORA, RP1, RP1L1, RPE65, RPGR, RS1, SCARB1, SELE, SELL, SELP, SERPINF1, SERPING1, SLC11A2, SLC2A1, SNAI1, SOD1, SOD2, SST,
SUCNR1, TDRP, TEAD4, TF, TFR2, TGFB1, THBS1, TIMP2, TIMP3, TLR2, TLR3, TLR4, TNF, TNMD, TNXB, TOMM40, TP53, TRA2B, TTR, VCL, VEGFA, VLDLR, WDR81, XRCC1
